# positive regulation of morphogenesis of an epithelium

Organism: Sus scrofa
Source: Gene Ontology annotations
Aspect: biological process
Evidence codes: IEA electronic annotation

Any process that activates or increases the frequency, rate or extent of morphogenesis of an epithelium.

Genes annotated directly (1):
- GJA1 (gap junction protein alpha 1): involved in, IEA

Further genes annotated to more specific terms (20):
ABL1, AGT, CTNNB1, EGF, GATA3, GDNF, GREM1, HOXB7, LGR4, LHX1, LIF, MDK, PIK3CD, SIRT6, SIX4, SMO, SOX8, SOX9, STOX1, VEGFA

Identifier: GO:1905332
Synonyms: positive regulation of epithelium morphogenesis; up regulation of epithelium morphogenesis; up regulation of morphogenesis of an epithelium; up-regulation of epithelium morphogenesis; up-regulation of morphogenesis of an epithelium; upregulation of epithelium morphogenesis
Parent terms: is a positive regulation of developmental process; is a regulation of morphogenesis of an epithelium
Regulates: positively regulates morphogenesis of an epithelium
Child terms with annotated genes: renal vesicle induction (2); positive regulation of mesenchymal to epithelial transition involved in metanephros morphogenesis (2); positive regulation of branching involved in ureteric bud morphogenesis (11); positive regulation of otic vesicle morphogenesis (1); positive regulation of epithelial tube formation (5); positive regulation of blood vessel branching (5)
